Organism: Caenorhabditis elegans
Source: WormBase phenotype annotations

Genes whose perturbation gives this phenotype (19):
- unc-59 (Septin): (RNAi) WBPaper00044445
- ced-6 (Cell death protein 6): (allele) WBPaper00041869
- tsg-101 (Tumor susceptibility gene 101 protein): (RNAi) WBPaper00044445
- cin-4 (DNA topoisomerase-like protein cin-4): (RNAi) WBPaper00042416
- dpy-26 (Condensin complex subunit dpy-26): (allele) WBPaper00042416
- ced-2 (Cell death abnormality protein 2;SH3 domain-containing protein): (allele) WBPaper00041869
- ced-1 (Cell death abnormality protein 1): (allele) WBPaper00041869
- ced-10 (Ras-related protein ced-10): (allele) WBPaper00041869
- ced-7 (ABC transporter ced-7;ABC transporter domain-containing protein): (allele) WBPaper00041869
- hmr-1 (Cadherin-related hmr-1): (RNAi) WBPaper00050540
- air-2 (Aurora/IPL1-related protein kinase 2): (allele) WBPaper00042416; (RNAi) WBPaper00042416
- hcp-6 (Condensin-2 complex subunit hcp-6): (RNAi) WBPaper00042416
- ced-5: (allele) WBPaper00041869
- cdk-1 (Cyclin-dependent kinase 1): (RNAi) WBPaper00003554
- dpy-28 (Condensin complex subunit 1): (allele) WBPaper00042416
- rbx-1 (RING-box protein 1): (RNAi) WBPaper00006218
- osgn-1 (FAD/NAD(P)-binding domain-containing protein;Oxidative stress induced growth inhibitor homolog osgn-1;Pyr_redox_2 domain-containing protein): (RNAi) WBPaper00066580
- spd-1: (allele) WBPaper00042416; (RNAi) WBPaper00042416
- top-2 (DNA topoisomerase 2 top-2): (RNAi) WBPaper00042416

Further genes annotated to more specific terms (284):
21ur-15248, acs-1, act-1, act-2, act-3, act-4, air-1, ani-1, ani-2, apo-4, arf-1, arx-1, arx-2, atn-1, atx-2, bbs-4, bir-1, C17G10.13, C29E4.12, C49C8.6, calu-1, capg-2, car-1, cdc-14, cdc-25.1,
cdc-42, cdc-48.1, cdc-48.2, cdc-6, cdl-1, cdt-1, cgh-1, chc-1, cks-1, cnx-1, col-84, copb-1, cpn-1, cpsf-2, csc-1, csn-1, csn-2, csn-3, csn-4, csn-5, csn-6, cyb-3, cyk-1, cyk-3, cyk-4,
cyk-7, cyp-31A2, dct-11, dhc-1, dli-1, dnc-2, dut-1, dyn-1, ecps-1, ect-2, eftu-2, ego-1, eif-3.B, elb-1, elc-1, enpl-1, esyt-2, evl-18, evl-20, F33D11.10, F35A5.8, F56C9.12, F58A4.6, gck-1, gdi-1,
gfat-2, gna-2, gpr-1, gpr-2, gsp-2, H31G24.1, hars-1, hcp-3, hcp-4, him-10, his-1, his-11, his-15, his-17, his-18, his-19, his-2, his-20, his-21, his-22, his-27, his-28, his-3, his-31, his-35,
his-38, his-39, his-4, his-40, his-44, his-46, his-47, his-48, his-49, his-5, his-50, his-51, his-52, his-53, his-54, his-56, his-57, his-58, his-6, his-60, his-61, his-62, his-63, his-64, his-65,
his-66, his-67, his-68, his-7, his-8, htp-1, icp-1, ifa-1, ify-1, ima-2, jac-1, K06A5.2, K07C11.11, K08E3.11, kel-8, kle-2, klp-12, klp-18, klp-19, klp-7, knl-1, knl-2, knl-3, let-502, let-92,
lev-11, lig-1, lin-30, lin-5, lrr-1, M03D4.4, mbk-2, mcm-2, mcm-3, mcm-5, mcm-6, mcm-7, mei-1, mei-2, mel-28, mfap-1, mig-2, mig-22, mir-8205, mix-1, mlc-4, mog-5, ndc-80, nmy-2, npp-20,
npp-3, npp-9, nud-1, ostd-1, par-2, par-3, par-4, pat-10, pbs-2, pcn-1, pdr-1, pes-7, pfn-1, pid-3, plk-1, plst-1, pold-1, pri-1, pri-2, ptr-2, puf-3, puf-5, puf-6, puf-7, pygl-1,
R09B5.11, rab-11.1, rab-5, rab-6.1, rab-7, rac-2, rack-1, ran-1, ran-3, rfc-1, rfc-3, rfc-4, rfl-1, rga-3, rga-8, rho-1, ribo-1, rig-4, rme-1, rnr-1, rnr-2, rpa-1, rpb-11, rpn-9, rpt-6,
rsa-1, ruvb-2, sas-2, sas-5, scc-3, scyl-1, sds-22, sec-3, sec-31, sep-1, smc-4, snx-1, spd-2, spd-5, spe-44, spk-1, spt-16, sqv-1, sqv-2, sqv-4, sqv-5, sqv-6, swsn-6, syf-1, syx-4,
T04A8.7, T10B5.3, T24C4.5, tac-1, taf-5, tba-1, tba-2, tbb-2, tbg-1, tlk-1, tor-2, twk-26, txdc-9, ubc-12, unc-44, unc-45, unc-73, unc-85, vrk-1, W02D9.2, W03C9.5, wsp-1, wve-1, Y57A10A.5, Y71H2B.2,
Y73B3B.1, Y73B3B.3, zen-4, ZK1127.5, ZK632.18, zyg-1, zyg-11, zyg-8, zyg-9

Phenotype: cytokinesis variant
Any variation that disrupts the cytoplasmic division of a cell during development compared to control.
Identifier: WBPhenotype:0002408
Parent terms: is a cell division variant
Child terms with annotated genes: cytokinesis variant emb (286); actomyosin contractility defective (3); cortical blebs present (4); cytokinesis failure (59); cleavage furrow defective (147)
